Organism: Homo sapiens
Source: Enrichr library Virus-Host PPI P-HIPSTer 2020
Set type: human proteins that interact, or are predicted to interact, with a virus or viral protein
Resource: http://phipster.org/

Genes (12):
YWHAH, STAT1, ARHGEF4, STAT3, YWHAQ, YWHAB, YWHAG, SRC, SFN, GRB2, YWHAE, YWHAZ

Set: Human rhinovirus A74 2A (P2-A)
